Organism: Schizosaccharomyces pombe
Source: Gene Ontology annotations
Aspect: biological process
Evidence codes: EXP inferred from experiment

Genes annotated directly (1):
- rnc1 (RNA-binding protein Rnc1): involved in, EXP (happens during cellular response to stress) PMID:31911490

GO term: 3'-UTR-mediated mRNA destabilization
An mRNA destabilization process in which one or more RNA-binding proteins associate with the 3'-untranslated region (UTR) of an mRNA.
Identifier: GO:0061158
Parent terms: is a mRNA destabilization
